abnormal medial cortical node condensation
Schizosaccharomyces pombe, PomBase single-locus phenotype annotations

A cellular process phenotype observed in the vegetative growth phase of the life cycle in which medial cortical nodes move in random directions such that they do not undergo an overall movement towards the cell center. During contractile ring assembly, medial cortical nodes normally move towards the cell center, and condense into a ring.

Identifier: FYPO:0003444
Synonyms: abnormal medial cortical node condensation during vegetative growth; abnormal medial cortical node migration
Parent terms: is a abnormal cytokinesis during vegetative growth

Genes whose perturbation gives this phenotype (2):
- adf1 (cofilin): adf1-M3 (amino_acid_mutation, Not assayed or wild type, microscopy) PMID:22024167; adf1-M2 (amino_acid_mutation, Not assayed or wild type, microscopy) PMID:22024167
- myo51 (myosin type V): myo51-(753-1471) (partial_amino_acid_deletion, Not assayed or wild type, microscopy) PMID:24798735; myo51-(1-900) (partial_amino_acid_deletion, Not assayed or wild type, microscopy) PMID:24798735; myo51delta (deletion, microscopy) PMID:24798735
